Organism: Homo sapiens
Source: Harmonizome dataset GO Molecular Function Annotations 2025
Set type: molecular function
Association: gene-molecular function associations from curated gene annotations
Measurement: association by literature curation

Genes (31):
PABPC4, RBMS1, PPIE, PABPC1L2A, PABPN1, ZC3H14, KHDRBS2, PAN3, FMR1, TIA1, ELAVL4, HNRNPDL, PABPC3, MCRS1, RBMS3, LARP4, PATL1, PABPN1L, HNRNPU, PNPT1, PABPC1L, EIF4A3, RBMS2, KHDRBS1, DAZAP1,
DDX3X, PABPC1, ATXN1, DDX1, PABPC4L, PABPC5

Set: poly-purine tract binding
Interacting selectively and non-covalently with any stretch of purines (adenine or guanine) in an RNA molecule. (Gene Ontology, GO_0070717)
Link: http://amigo.geneontology.org/amigo/term/GO:0070717
